# Corneal guttata

Organism: Homo sapiens
Source: DisGeNET, all sources
Class: Disease or Syndrome

Score 0.1 to 0.3 (3):
- COL8A2 (collagen type VIII alpha 2 chain)
- ZEB1 (zinc finger E-box binding homeobox 1)
- SLC4A11 (solute carrier family 4 member 11)

Score below 0.1, mostly text-mined (3):
PITX2, TGFBI, SLC9D1

UMLS: C0271288
